Structure: posterior scutellar bristle
Species: Drosophila melanogaster
Database: Alliance of Genome Resources curated wild-type expression
Description: Posterior-most macrochaeta of the scutellum. There is one pair of these.
Identifier: FBbt:00004314
Synonyms: pSC
Parent terms: is a scutellar bristle

Genes expressed here (2):
- Dscam1 (Down syndrome cell adhesion molecule 1): (adult stage, RNA in situ) PMID:23666178
- Fmr1 (Fragile X messenger ribonucleoprotein 1): (adult stage, immunohistochemistry) PMID:23666178
